# IL4-mediated signaling events

Organism: Mus musculus
Source: NCI-Nature Pathway Interaction Database, Enrichment Map gene sets
Note: members projected from human orthologs

Genes (59):
Mtor, Cebpb, Spi1, Stat5b, Cd40lg, Tff3, Ptpn6, Shc1, Mybl1, Il2rg, Ccl11, Bcl6, Arg1, Dok2, Stat5a, Mapk14, Pik3r1, Jak1, Alox15, Il13ra1, Jak3, Akt1, Stat6, Socs1, Jak2,
Gtf3a, Oprm1, Il4, Fes, Cbl, Pigr, Il4ra, Irf4, Itgb3, Egr2, Pik3ca, Lta, Bcl2l1, Aicda, Grb2, Ets1, Thy1, Retnlg, Il10, Sp1, Il13ra2, Il5, Irs1, Fcer2a, Socs5,
Col1a1, Inpp5d, Irs2, Myb, Col1a2, Parp14, Socs3, Hmga1, Selp
